Organism: Rattus norvegicus
Source: Gene Ontology annotations
Aspect: cellular component
Evidence codes: IDA direct assay

Genes annotated directly (1):
- Baiap2 (BAR/IMD domain containing adaptor protein 2): located in, IDA PMID:25586189

GO term: neuron projection branch point
The location where a secondary projection arises from a neuron projection.
Identifier: GO:0061845
Parent terms: is a cellular anatomical structure; part of neuron projection
